Organism: Homo sapiens
Source: miEAA, miRTarBase mature

microRNAs (10):
- hsa-miR-575
- hsa-miR-6816-5p
- hsa-miR-4698
- hsa-miR-4676-5p
- hsa-miR-3662
- hsa-miR-133b
- hsa-miR-3196
- hsa-miR-3180
- hsa-miR-3180-3p
- hsa-miR-8063

microRNA set: PITX3
